Organism: Homo sapiens
Source: CellMarker 2.0
Tissue: Thymus
Condition: normal

Marker genes (2):
- CD4 (CD4 molecule): experiment (PMID 32079746); review (PMID 34160330)
- CD40LG (CD40 ligand): experiment (PMID 32079746)

Cell type: CD4+ T cell, Thymus
Cell Ontology: CL:0000624
Papers: A cell atlas of human thymic development defines T cell repertoire formation. Science (New York, N.Y.) 2020 (PMID 32079746) | T Cells: A Growing Universe of Roles in Neurodegenerative Diseases. The Neuroscientist : a review journal bringing neurobiology, neurology and 2021 (PMID 34160330)
